Squamous Cell Carcinoma, Head and Neck
Homo sapiens, miEAA, HMDD precursor

microRNAs (98):
- hsa-let-7a-5p
- hsa-let-7d
- hsa-let-7g
- hsa-let-7i
- hsa-mir-1-1
- hsa-mir-1-2
- hsa-mir-100
- hsa-mir-101-1
- hsa-mir-101-2
- hsa-mir-106a
- hsa-mir-106b
- hsa-mir-10a
- hsa-mir-10b
- hsa-mir-1252
- hsa-mir-129-2
- hsa-mir-130a
- hsa-mir-137
- hsa-mir-138-1
- hsa-mir-138-2
- hsa-mir-139
- hsa-mir-141
- hsa-mir-142
- hsa-mir-146a
- hsa-mir-147b
- hsa-mir-149
- hsa-mir-150
- hsa-mir-155
- hsa-mir-15a
- hsa-mir-15b
- hsa-mir-17
- hsa-mir-181a-1
- hsa-mir-181a-2
- hsa-mir-181b-1
- hsa-mir-181b-2
- hsa-mir-181d
- hsa-mir-182
- hsa-mir-184
- hsa-mir-18a
- hsa-mir-193a
- hsa-mir-193b
- hsa-mir-195
- hsa-mir-196a-2
- hsa-mir-197
- hsa-mir-199b
- hsa-mir-200a
- hsa-mir-200b
- hsa-mir-200c
- hsa-mir-203a
- hsa-mir-205
- hsa-mir-206
- hsa-mir-20a
- hsa-mir-20b
- hsa-mir-21
- hsa-mir-210
- hsa-mir-211
- hsa-mir-218-1
- hsa-mir-218-2
- hsa-mir-221
- hsa-mir-222
- hsa-mir-23a
- hsa-mir-27b
- hsa-mir-29a
- hsa-mir-29c
- hsa-mir-30a
- hsa-mir-31
- hsa-mir-34a
- hsa-mir-34c
- hsa-mir-3610
- hsa-mir-372
- hsa-mir-373
- hsa-mir-375
- hsa-mir-376c
- hsa-mir-423
- hsa-mir-424
- hsa-mir-431
- hsa-mir-449a
- hsa-mir-451a
- hsa-mir-455
- hsa-mir-491
- hsa-mir-499a
- hsa-mir-519a-1
- hsa-mir-519a-2
- hsa-mir-523
- hsa-mir-548b
- hsa-mir-582
- hsa-mir-675
- hsa-mir-6836
- hsa-mir-6873
- hsa-mir-7152
- hsa-mir-874
- hsa-mir-876
- hsa-mir-885
- hsa-mir-9-1
- hsa-mir-9-2
- hsa-mir-93
- hsa-mir-934
- hsa-mir-96
- hsa-mir-99a
